microRNA set: Proximal tubule bicarbonate reclamation
Species: Mus musculus
Database: miEAA, KEGG mature

microRNAs (43):
mmu-miR-709 mmu-miR-9-5p mmu-miR-342-3p mmu-miR-466i-3p mmu-miR-466f-3p mmu-miR-7001-3p mmu-miR-339-5p mmu-miR-876-5p mmu-miR-1195 mmu-miR-7b-5p mmu-miR-10b-5p mmu-miR-3065-5p mmu-miR-466q mmu-miR-181a-5p mmu-miR-329-3p mmu-miR-1199-5p mmu-miR-1971 mmu-miR-764-5p mmu-let-7b-5p mmu-miR-541-5p mmu-miR-3089-5p mmu-miR-1981-5p mmu-miR-5135 mmu-miR-425-5p mmu-miR-466k
mmu-miR-153-3p mmu-miR-10a-5p mmu-miR-362-3p mmu-miR-669c-3p mmu-miR-706 mmu-miR-24-3p mmu-miR-377-3p mmu-miR-15a-5p mmu-miR-758-3p mmu-miR-466d-5p mmu-miR-467f mmu-miR-26a-5p mmu-miR-712-5p mmu-miR-466i-5p mmu-miR-298-5p mmu-miR-466l-5p mmu-miR-190a-5p mmu-miR-1894-3p
